GO term: oligopeptide transport
Species: Canis lupus familiaris
Database: Gene Ontology annotations
Description: The directed movement of oligopeptides into, out of or within a cell, or between cells, by means of some agent such as a transporter or pore. Oligopeptides are molecules that contain a small number (2 to 20) of amino-acid residues connected by peptide linkages.
Identifier: GO:0006857
Parent terms: is a peptide transport; is a nitrogen compound transport
Child terms with annotated genes: oligopeptide transmembrane transport (14); dipeptide transport (2); tripeptide transport (7)
Aspect: biological process
Evidence codes: IEA electronic annotation

Genes annotated directly (3):
- SLC15A1 (solute carrier family 15 member 1): involved in, IEA
- SLC15A2 (solute carrier family 15 member 2): involved in, IEA
- SLC15A4 (solute carrier family 15 member 4): involved in, IEA

Further genes annotated to more specific terms (14):
- ABCB1 (ATP binding cassette subfamily B member 1)
- ABCB10 (ATP binding cassette subfamily B member 10)
- ABCB11 (ATP binding cassette subfamily B member 11)
- ABCB4 (ATP binding cassette subfamily B member 4)
- ABCB5 (ATP binding cassette subfamily B member 5)
- ABCB8 (ATP binding cassette subfamily B member 8)
- ABCB9 (ATP binding cassette subfamily B member 9)
- ABCC1 (ATP binding cassette subfamily C member 1)
- ABCC5 (ATP binding cassette subfamily C member 5)
- GJA1 (gap junction protein alpha 1)
- MGST1 (microsomal glutathione S-transferase 1)
- NHERF1 (NHERF family PDZ scaffold protein 1)
- SLC25A40 (solute carrier family 25 member 40)
- TAP2 (transporter 2, ATP binding cassette subfamily B member)
